plasma membrane
Homo sapiens, Harmonizome dataset COMPARTMENTS Text-mining Protein Localization Evidence Scores

The membrane surrounding a cell that separates the cell from its external environment. It consists of a phospholipid bilayer and associated proteins. (Gene Ontology, GO_0005886)

Set type: cellular component
Association: protein-cellular component associations from automated text-mining of biomedical literature
Measurement: association by text-mining

Genes (3022):
DNAH8, INS, CAV1, CD4, NT5E, DMD, CALM1, CALM2, CALM3, ALPP, ALPL, ALPG, AKT1, DECR1, INSR, CDH1, SRC, ADCY2, FN1, NOTCH1, ALB, MGAM, CD86, HLA-B, CAV3,
SLC2A1, ANXA5, KCNJ11, DAG1, EGFR, CD59, TF, PLA2G1B, CD80, PLEK, CD40, GCG, ABCC8, ATP11A, AQP2, CFTR, RAC1, ABCB1, RAC3, SUCLG2, PSEN1, ICAM1, TFRC, CD44, EZR,
HRAS, STIM1, TNF, CTNNB1, SOD2, AQP4, GJA1, NOS3, NCSTN, ATP2B1, FTH1, FTL, CD79A, BMPR2, PTH, CD55, ANPEP, SLC8A1, KNG1, ATP2B2, CAT, IL2, ATP4A, ATP12A, LCK,
MSN, LPO, CASP8, TGFB1, SEBOX, RDX, ITGAM, CDC42, C5AR1, LAP3, VCL, CIITA, ORAI1, NSF, IGF1, PRF1, RHO, AQP1, APH1A, SCARB1, DPP4, CASP3, TRAC, PSENEN, DYSF,
AQP3, CD36, CACNA1S, CAV2, LCT, IRS1, ARF6, APP, STX4, ERBB2, GRB2, BACE1, ACHE, ITGA4, TJP1, ANK1, RYR1, NOX1, DNM2, NPR1, CDH2, GUCY2C, SGCA, TRPC1, ITGA2,
BMP4, PIGA, STX1A, LYZ, GNA11, UTRN, ACP3, RAC2, PRNP, GNAQ, SLC2A2, CD5, GNA15, THY1, SNAP23, BMP2, B2M, FADD, LYN, SST, ACE, FASLG, BMPR1A, SGCD, ADRB2,
MME, ANXA2, IL1B, VCAM1, CTNND1, EPB41, NOX4, ESR1, POMC, FYN, SLC4A1, TRPC3, ATP2B4, CD19, SCARB2, HLA-A, NHERF1, ZHX2, MIP, TNFSF10, PTPN11, KCNJ8, ERVW-1, NGF, SI,
P2RX7, TLR4, CYBA, BSG, GGT1, CSN1S1, CSF2, KCNMA1, ABCG2, AVP, JUP, HLA-DRB1, GOT2, GSTA4, GSTA1, QDPR, GSTA2, GSTA3, CD46, CR1, SYK, NPPA, FLOT1, CD69, ATP2B3,
TAP1, CD9, CAVIN1, BCR, JUN, ABCA1, EPS15, MARCKS, SELL, AQP5, MMP2, GCGR, ARRB1, GNRH1, NEU3, PTPN3, NOG, SGCG, ADSL, SLC16A3, VAMP2, TP53, KRAS, LDLR, PLCG1,
OPRM1, LAMP1, IL6, SLC6A4, VAMP3, CD63, CD40LG, SMPD1, RGS4, MBTPS1, PTEN, OCLN, FGF2, ABCC3, ITGA5, STX3, CBL, TAC1, ADCY6, APOE, ITGA2B, F3, ARRB2, GPX4, ADCY8,
SMPD2, PRL, CLEC2B, LTF, CCK, ITGA6, GPX1, VIP, IL2RA, PLAU, TRPV5, GPX5, BMPR1B, ADAM10, SLC29A1, NEDD4L, SLC27A1, TRPC6, ADCY5, TNFRSF1A, SLC16A4, HSPA4, CALCA, VAPA, CA2,
ADCY4, IL4, CD34, CDH5, ANXA1, MADCAM1, AQP7, TRH, CD83, LRP2, BMP7, CD81, VEGFA, CTSA, SELP, SGK1, CD276, DLL1, EEA1, FGF1, ITGAL, MMP9, KCNJ12, TREH, CD38,
EDN1, ABCB4, ADCY7, ABCC1, PTPN12, LAMA2, NCAM1, RGS2, PTPRD, ADCY9, CLEC3A, ABCC2, ADCY3, ADCY10, PLD2, TSPO, REN, SLC10A1, CD47, GLB1, TRPV6, SGCB, TRPV1, SLC6A1, ADCY1,
GNRHR, CCR5, CDSN, SPTB, SLC16A2, CLEC10A, ADAM2, SERPINA4, NRAS, CD58, BAX, TIMM23, PKD1, KCNJ2, NOX5, FLOT2, PRKD1, PXN, CXCL12, TLR2, FURIN, STAT3, VAV1, CASQ2, NHERF2,
CASQ1, GAPDH, JAK2, CSN3, SLC3A1, GRIA1, RAP2B, MPO, AQP8, SAR1A, GUSB, CD247, PLSCR1, KLRA1P, ENTPD2, HLA-DMA, PLG, LAT, STXBP3, CD1D, KLRK1, MGAT4C, ABCC4, STXBP1, PSEN2,
SLC5A5, CD79B, IL1A, GRK2, RAB1B, SLC8A2, RHOQ, NTS, RAB8A, PARP1, ANXA6, TNFSF13B, GYPE, MUC1, FOXP3, TRPC4, PANX1, CCND1, RAB11A, ARF3, HBG2, CD3G, HLA-E, JAG1, CCR7,
IFNA1, ADAM17, ITGAE, SPP1, SLC16A1, KCNQ1, CTLA4, STOM, LCP2, TGOLN2, CDKN2A, VWF, MBP, GPER1, LPA, GJB1, MYD88, STIM2, HLA-C, CD151, NPS, KCNA5, TAT, CXCL8, ADA,
CD22, CALR, DNTT, GYPC, NF2, ATP7A, CD48, ITGB3, PTGS2, FOS, PLN, EXOC3, LGALS3, SYT1, SLC1A5, APOA1, IGF1R, SELE, AMPH, FXYD1, SLC6A7, RALA, BCL2L1, TG, SYP,
PYGB, HAMP, PYGL, BTK, AP1M2, C3, PYGM, BST2, CAST, RHAG, RAB3A, G6PD, NOTCH4, SLC6A2, LEP, CHRNA4, TRPV4, HAS1, CSK, PKD2, STX2, ARF1, SMAD4, MMP14, PCLAF,
GSR, IGHV3-30, MYLK, G6PC1, HK1, SLC9A3, GRP, DSP, TSG101, RAB27A, NGFR, CNR1, CFP, MET, ACTG1, HSP90AA1, PTPA, MAPK3, EDNRA, M6PR, ESR2, TBC1D4, ITGB1, DUOX1, LAMB2,
TIMP2, AKT2, RFX5, SLC16A7, CANX, SNTA1, CARD17P, SLC18A2, MAPK8, PDZK1, SLC1A2, BACE2, GAST, ERBB4, CYBB, LNPEP, SIRPA, MTOR, NEDD4, TRIM72, SLC34A1, AP2M1, SLCO1C1, ITPR3, SMAD5,
CD82, NOX3, ARHGDIA, ERBB3, CTSB, RASA1, BMP6, CXCL9, SSPN, SLC28A1, PTCH1, SLC9A1, GJB2, SLC1A3, F2R, STAT1, ITPR1, GHR, ACTB, FPR1, CTSD, LGALS1, SDC2, HSPD1, MCF2,
RGS3, TBK1, IDE, SDC1, CATSPER1, AQP9, AKAP13, SLC10A2, CD68, GYPA, SLC29A2, ELANE, CCL2, TACR1, RAG2, ST8SIA2, F2, ATP2A2, SPHK1, TRPC5, ITGAV, GNB3, FGFR1, PI3, GNAS,
IL10, CASR, PLD1, MEP1B, SLCO4A1, TSHR, RET, KCNJ10, TRADD, SLC3A2, ZP3, TYRO3, ABCB11, RGS16, IL3, HM13, RFXAP, TH, SRGN, MAPK14, DLG1, NOTCH3, SOS1, HBEGF, PGR,
SLC4A4, LRPAP1, RAP1A, NPC1, NOTCH2, CRK, NPY, IRS2, KCNJ5, JPH2, TIMM44, KCNE1, PTPRC, RGS7, LGALS7, SLC27A4, SLC22A6, MYOF, ENPEP, CLDN1, DUOX2, ADRB1, TXN, MEP1A, CPM,
BCHE, KCNN4, NOTCH2NLA, VAMP8, SMAD2, TGFBR1, CD3D, LY75, SLC11A2, MFGE8, FGFR2, FGF23, SLC24A1, NECTIN1, GZMB, CTTN, ITGA3, CTSC, PKM, CASP9, PLA2G4A, PGRMC1, FLNA, TGFBR2, SCP2,
EXOC7, TRAF3, FOLR1, EXOC2, CLDN7, MRC1, AGTR1, YME1L1, LAMP2, CYTH1, VDR, HMGCR, TRPM7, CUBN, PDC, OXTR, A4GALT, ARHGEF1, ITGB2, CFLAR, AXIN1, DCT, SMO, KCNJ1, KCNH2,
CXCR4, CA4, RASGRP1, GUK1, GNG8, CBLIF, HNF4A, KCNJ3, SLC28A2, AVPR2, SLC22A8, NOXO1, PIGR, AOC3, EHD1, AQP6, RACK1, PRKN, NOXA1, KCNQ2, ORAI3, PTHLH, SPAM1, P2RY2, UGCG,
FOLR2, GNB5, CYB5A, SLC14A2, CALB1, HGF, PAK1, EXOC6, SLCO1B1, PIK3CG, PROM1, SLC30A1, MDH1, CLCN3, MDH2, ANK3, FSHR, SLC26A4, KDR, AGPS, TRPM4, ACVR1, TNC, ANXA7, INPPL1,
GRM1, DRD2, KEL, NPC1L1, STX6, SHH, KLRD1, MB, SGCE, HLA-G, GFAP, CD2, MSH6, SYT7, SGK3, ID1, SAG, GOT1, RFX1, ENTPD1, TRDN, PLA2G2A, ANK2, SLC5A1, SHBG,
RHCG, SNTB1, GSN, MARCHF7, NFAT5, IGF2, CTSS, PLCB1, IVL, IAPP, SLC46A1, PIK3C2A, APBB1, SMPD3, SLC31A1, CREB1, TLR9, CD1B, SLCO2A1, ITK, GPLD1, ILK, PDPK1, SLC4A3, HBA2,
DHFR, B3GAT1, SLC34A2, EDA, THBD, CD1C, SNAP91, CS, FCGR1A, P4HB, SLC2A12, ARHGAP1, IGF2R, ASAH2, SLC26A3, SCN4A, GP2, PTPN1, ACKR1, MICA, DNM1, KCNA1, SLC20A2, SLC26A2, C9,
CD7, ABCC9, CNTN2, CP, CALCRL, AHNAK, SLC9A6, RHD, HBA1, CCL3, MYO5B, RNASEH2A, ATP2C1, CADM1, BDNF, ENPP1, SSTR2, CD209, PLCD1, WAS, MAG, CEACAM1, CAMP, FXYD5, SLC22A3,
ALPI, SLC51A, LOXL1, RAG1, KLRC1, RGS14, RAB10, CAPN3, GLS2, ADORA1, UMOD, CDIPT, PDXK, PDGFB, THBS1, NAPA, PPARG, FUT4, RIPK1, ICAM3, GAP43, IQGAP1, HCK, RFXANK, SDC4,
WNK1, MGAT5, KCNC1, DTNB, SLC6A19, TCN2, CRH, TMPRSS15, BIN1, KCNJ4, GLS, NFASC, IMMT, TIMM22, COX5A, SLC2A5, NUMB, GP9, UNC13B, AKAP12, KAT5, ITGB4, PKD1P6, RAB35, HSPA8,
FAAH, ATP6V0A1, RAMP1, CCR2, RAPGEF1, CASP10, HFE, APC, HJV, SYTL4, SLC9A5, MMP7, TRPV2, ENGASE, ENPP3, MOG, PKN1, SSTR5, SLC12A1, FOXM1, CNTNAP1, S100A10, NCF1, GOLPH3, FLT1,
GCK, MARCHF1, AR, PHB1, DLL4, LRP6, FLT3, SCNN1G, NTRK1, RHBG, SMAD9, SMAD6, P2RX4, TRPM8, FSCN1, S100G, RRAS, SLC7A5, SLC24A3, ADRA1D, RHCE, RBPJ, LPL, HMGA2, DHDH,
SCN8A, GJA8, SCN5A, AIF1, CD27, AKR1B1, VASP, TNS1, SRI, TIMP1, KCNA2, DAPP1, SLC15A1, SLC1A1, KL, JAK3, TRHR, INPP5D, MYO1A, RGS7BP, SNTB2, ADRA2A, SLC38A2, HPX, IL6R,
STEAP1, NR3C1, PCNA, PDGFRB, NLE1, CSF1R, AQP10, SERPINA6, DSG3, MRPS7, SLC2A8, SLC51B, CD53, PKLR, SLC38A1, RGS5, CD74, ESAM, ASGR2, RGS8, BDKRB2, CFH, WNK4, EHD2, NCR1,
KCNN3, DIABLO, NPHS1, NPTN, PTGIR, CTNNA1, CDH13, PLAT, DOC2B, SCN3A, CDR1, CTNND2, DLK1, FKBP1A, ABCG1, GRIA4, SCNN1A, SACS, SSTR1, CHAT, RIC8A, GRM5, TRIP10, ANXA4, MAPT,
SLC22A5, SPN, GIPC1, PGF, SOS2, ARHGEF12, RAB1A, ATP2A1, NCF1C, CAPN2, CHRD, PDE4A, SMAD7, CRP, PTAFR, EPCAM, FKTN, COL17A1, ASGR1, SLC15A4, AFDN, RGS19, P2RX2, PFKM, SMUG1,
PFN1, DGKA, RPIA, ATIC, PICK1, RYR2, SDF4, P2RX1, ADCYAP1, PSMC6, LORICRIN, SLCO1B3, TPM1, PTS, GAL, ICAM2, SPAG9, MYOD1, MYO1E, GJA3, ENTPD5, CX3CR1, GDF5, ERF, PTGDS,
PTH1R, AP2B1, HES5, PLA2G10, CR2, FMN1, ATP1A3, KSR1, SLC36A1, LIM2, ACVR2A, SORT1, CD163, CRY1, S1PR1, RAB5A, CAVIN2, CD24, GHRH, HSP90B1, IARS1, RGS1, PDPN, CSF1, DOCK1,
SELPLG, EDN3, NLRX1, MAP3K20, DVL1, MAPK1, PIK3CA, TRPM3, PHEX, SLCO2B1, EPX, RGS6, FRS2, NDUFB11, HLA-DPB1, SLC16A8, ACVRL1, DBH, TIRAP, VAMP1, IRF6, ANO1, RRAS2, RAB3D, NME2,
DPAGT1, F2RL1, PRKD3, ATP2A3, PFN2, BSND, RASA3, PLCB2, ANO6, CLINT1, HAS2, SERPINB6, ATN1, MTM1, ACE2, TRAF6, TPO, GJB6, LILRP1, IL7, HAS3, AOC2, APOH, AKAP1, RAB4A,
HTR3A, EPOR, SLC19A1, PRTN3, FCGR3A, EPB41L2, CXCR2, SGMS2, RAB11B, HMGB1, DAB2, TIMM50, SLC9A9, TNFRSF14, TNFRSF1B, CEACAM8, C8B, CAMK2G, CYBRD1, TPM3, TAPBP, LRP5, ADRB3, PYY, HMOX1,
MMD, LAG3, RPSA, CCL25, CASK, TIMM17A, C5, CLDN4, ID3, ENPP2, MMP1, MC4R, SEPTIN5, ACR, ENG, STXBP2, VDAC1, CXCL10, FZD1, CHRM2, CRHR1, FOLH1, HCN4, CA12, OPA1,
DMRTA1, LOX, TSPAN1, ENTPD3, FGR, HTR1A, ACKR5, PRLR, CENPV, FCGR2A, AREG, L1CAM, RGS12, CD8B, CCKBR, LGALS4, MYO6, PMEL, NNT, LATS1, DPEP1, PFN4, KLRB1, RALB, APBB1IP,
APLP1, MYO1C, ABCG5, CEL, GPR176, TJP2, NEU1, HEY1, KCNA4, TLCD3A, FST, ADM, HPSE, CYP2B6, NRG1, PDCL, SLC6A6, RASD1, SMAD3, GSK3B, ABCB6, RALGDS, FLNC, CD207, FCER2,
CTSG, CLCNKB, RHOB, MC2R, FCGRT, CSH1, PDYN, CLDN5, GGT2P, XIAP, PPIF, FCGR2B, NEU2, GDF9, WNT3A, GLUL, PROS1, NPEPPS, CILK1, SLC25A3, PPIG, LTA, ATP1A2, KCNQ3, GZMA,
NEXN, FYB1, C6, SERPINB1, SLC5A4, ELP1, RAB43, NCF2, SEC23B, SLC26A6, CD6, ICMT, DUOXA2, GPHN, PRIMA1, EXOC5, TGFB2, FNBP1, TYROBP, SLC31A2, JAK1, BIN2, UCP1, TUBA1A, MMP3,
OPRK1, LALBA, MMEL1, AFP, SLC9A2, CTNNA3, OSTC, CNOT2, SCNN1B, ECE1, POR, CSH2, GC, MTHFR, IL1R1, SSTR3, SPRY1, JPH1, JAG2, SLC47A1, TGM1, MCHR1, GPC1, SYPL2, BCL2,
RPS6KB1, EIF3A, SLC22A1, P2RX3, FADS2, ORAI2, RIC8B, KCNK9, RGN, RBSN, SERPINC1, FGFR3, HSPA9, TFPI, USH2A, SERPINE2, NDUFAB1, CLU, STXBP4, LYVE1, PARD6A, ATP8A1, PTK2, BEST1, SLC2A6,
CD2AP, PVALB, GRIN2B, ALCAM, VPS4A, LILRB1, SERPINE1, GJC1, RGS11, CD177, APLP2, CDKN1A, CD37, GNGT1, LMAN1, PIK3CB, AGT, GPC3, MCOLN1, GRIN2A, RAMP3, RYR3, CLDN3, DMTN, FGF7,
RAPGEF3, IL5, ODC1, TRPA1, STX11, PALS1, NOS2, SLC25A16, AGER, ITGB7, CD200, PPP2CA, RAPSN, HRH1, EMB, LY96, NOS1, OSGEP, GSTM2, SLC14A1, CD8A, RIPK4, RAB3B, WASL, CXCR3,
GPBAR1, HGS, SYN1, CLIC1, RAB25, SLC39A6, TGFB3, NME4, INPP5B, PPIA, PPBP, MYOG, BGLAP, BMP15, ARVCF, STX1B, NTSR1, F8, FER, SCN2A, AIFM1, SLCO5A1, TRPM6, S100A9, NFKBIA,
TFR2, C1S, CCL21, PRDX6, LIPE, EPHA2, ITGB6, C4A, ABO, ANO2, SLC34A3, SLC20A1, RGMA, PTGER4, GDNF, CCR3, ADAM12, ENTPD8, SCTR, ABCG4, EPB41L1, CYTH2, ENOX2, AIRE, HRH2,
CFD, SGCZ, TLK2, NR3C2, GNAI2, ATP7B, SLC7A8, CCL5, EDNRB, RICTOR, CD72, PPP1R14A, MYO1G, ADAM9, PIP4K2A, PLS1, SLC39A14, ABCG8, RPH3A, UNC13A, PACS1, CHGA, CHRM3, SOCS2, TNFRSF10B,
NQO1, ACAN, CNTNAP2, SCD, PAG1, C1R, TLR3, GHRL, NEO1, RAMP2, GH1, ADRA1B, MYO1B, PLAUR, SNX27, TIMM10, F10, GGT6, MSX1, ADIPOR1, RAP1B, PPP3CB, MGP, BCL2L11, PLCG2,
SYTL2, SLC5A2, PLPP3, SNAP25, BIRC5, CACNA1H, PDIA3, CD33, MICB, PNLIP, IDH2, TGM2, GANAB, ABL1, CRYGD, CTSK, SLC18A3, RUNX2, COMT, ZP2, EFNB2, CYCS, BDKRB1, GGT7, CACNA1G,
AP1S1, GGT5, GGTLC1, SLURP1, FAP, CLCA1, TTN, SLC39A1, CEACAM5, CA1, VLDLR, SLC23A1, OSBP, PPP3CA, UNC13D, GFER, TYMS, DVL2, PLAA, SLC40A1, C2, FZD2, PALM, PLEKHO1, PPP6C,
PPP3CC, ICAM4, GPR162, HSD3B1, CKM, MAP2, SNED1, TSPAN16, ENO2, DUOXA1, TMED10, SLC30A5, YES1, PISD, LEPR, ASIC1, SLC7A6, DHCR24, HEPACAM, IL7R, HADH, HADHA, ITGA7, PPP5C, ARHGAP35,
PICALM, FDX1, CERK, PPP2CB, TYR, PEMT, C19orf48P, EGR1, KCNE2, CA9, PPY, CNTN1, CBS, KCNK2, TOMM20, GLI1, MAML1, APOB, PKP1, CD1E, BAIAP2, IDO1, ACSL1, CFB, IL13,
PDE5A, NUCLEOLIN, SLC5A6, MMP25, FGD1, STAR, IRF1, ITGA1, KLKB1, VAMP4, SKAP2, MPDZ, MYC, KITLG, IGBP1, OPRL1, SLMAP, GPSM1, ANKRA2, LCE3C, S1PR2, RGS10, ATP1B1, PPP4C, MSX2,
IFNB1, CLNS1A, SPTA1, ROCK1, TICAM2, TTR, JMJD6, SLC39A4, CATSPER2, NME3, FPR2, ITGB8, NDUFA1, GNAZ, UCP2, FCER1G, ENOX1, GDF2, DKK1, TRPM1, LCE3B, ALK, SLC27A6, IRAK4, LIN7C,
GRIA2, STRA6, KLK3, NTN1, PNMA2, SLC17A7, CX3CL1, PPEF1, STEAP4, SLC2A14, RNASE3, APEH, PLCB4, C7, HCN2, GANC, ROCK1P1, APAF1, NT5C, YKT6, TCF3, SLC4A11, PPP1CC, ATP1A4, CHORDC1,
MAL, SLC13A3, APOA2, PTK7, GAS6, PPP1CA, SLC22A2, PPL, TIAM1, CEACAM6, TOMM40, TXNDC9, PLVAP, ACTN4, CDAN1, ADD1, FADS1, LEF1, IRAK1, VIPR1, SCAMP2, NPHS2, IGFBP3, DPP8, CXCR1,
CLCA2, GAD2, THPO, ACTG2, PPP1CB, GJC3, CCN2, SLC16A10, COL7A1, NRP1, CDH11, IFITM1, LCAT, THOP1, SDCBP, MIF, MMUT, SH3GL2, CCL13, PTPN6, ATP1A1, PDE3B, ABCA7, ART3, POTEF,
IFNGR1, ZBTB7B, CPD, TMPRSS6, PROCR, MCAM, PRX, GRK1, SCRIB, CLCNKA, AATF, LGI1, GAB2, DES, SORL1, PTPRJ, FGFR4, FUT2, COL18A1, FOXN1, CXCL1, ITM2B, MRAP2, FZD4, PKD2L1,
ARHGDIB, SLC7A11, SLC1A6, GAA, TBC1D1, CALHM1, FLG, CYS1, INA, HPR, RAB27B, DLG4, BSN, HEPH, FASN, KLRC3, CRYZ, AQP11, SOCS3, SLC4A2, PF4, CYSLTR2, RAB13, MYO5A, SKAP1,
SPPL2A, ZDHHC2, CDR2, PAH, SLC7A9, EIF2AK3, SPPL2B, PSD, CHKA, TPT1, PLA2G6, RTN4R, CSN2, CA14, SRRM1, ATP8B1, DNAJC6, ALOX5, GPR148, WNT5A, MRAP, ACTN2, LIN7A, SLC5A8, GP6,
RAPGEF4, MUC2, ST14, NOD2, B4GALT6, SLC29A4, GABARAP, F12, LHCGR, PRSS8, BMP5, ACT, CFI, MUC5B, SLC60A2, CYP2E1, MLC1, BMP1, DPP6, CNP, DCN, DOCK5, CELSR3, CLCA4, INPP5A,
CAND2, SYT2, PSMA7, PLTP, MYBPC1, FABP3, PANX2, TLR1, GHSR, KLK11, GLE1, USE1, DRD3, TLR7, PMP22, C1QTNF5, KCNQ4, EMD, SLC26A11, DNAJC19, SPG7, IFNG, IL2RG, CSNK2B, PLIN1,
CTRL, TALDO1, DGKG, PNOC, CHRM1, CLCN1, SLC44A1, STAT6, ZP1, ZP4, RDH11, CASP2, IL15, GPR4, MARK2, PPP3R2, MCM8, PITPNB, SORBS1, DENND2B, KRT8, ICAM5, GABBR1, DCXR, PTPRZ1,
SLC38A5, ATP5F1E, UBE2S, NF1, FKRP, ADORA2A, SLC8B1, CLCN5, CLTRN, PKP4, NCK1, TIMM9, POTEI, SNTG1, GPI, NPC2, SCN1B, OGDH, GJA5, LAT2, LTB4R, SLC5A11, PCSK7, AP1M1, CD52,
SMURF1, SHKBP1, SOCS1, PTCRA, MAP4, MLN, ARHGEF25, MERTK, NOSIP, GPR3, GRPR, PAQR7, PIGP, GNAT3, DNAJC5, TBXA2R, UGT1A1, CTSL, RNPEP, COL13A1, NR1H4, RAB11FIP1, CNTF, FABP6, S100A8,
ACVR1B, EPN1, SLC6A3, RPE65, RIPK3, CYP2J2, MUSK, AXL, SLC24A4, PRDX5, LARS1, SLC22A11, ARHGEF9, GJA4, ART1, COLQ, BLNK, CMA1, NRG2, MTR, PAX7, STC1, HPCA, BORA, WNT2,
CD99, PTOV1, HLA-F, ACTN1, HCG4P11, ANO5, PSAP, NEU4, PIK3C3, IBSP, GIP, CALD1, BCAM, GNGT2, DRD4, NOSTRIN, CXCR5, VTI1B, TAMALIN, LPAR2, ARG1, ID2, MC1R, SLC12A2, IFNA2,
LSP1, IGFBP1, CACNA1B, UGT1A4, MLKL, SLC39A2, FFAR1, ZNF706, STX8, ADGRA3, AGAP2, ATP5PO, KARS1, EVPL, SLC44A2, ASPH, GPR37, IFITM3, CALN1, ARHGEF7, CFL1, ENTPD4, BMX, NRCAM, HCN1,
GJD2, ERG, RARA, SYNM, ESYT2, LDHA, CNGA3, BAK1, UTS2, SPRR1B, AP2S1, HYAL2, CERT1, MSMB, TMC6, CRYAB, ALLC, S1PR5, B3GALNT1, NPPC, NDRG1, CDK4, GRK4, HDAC9, VAV2,
STX16, CTNNBIP1, MARVELD2, SLC10A7, BASP1, PLSCR4, GSTM1, SLC37A1, SLC13A2, TGFA, FXYD3, WT1, MUC4, CNGB3, SWAP70, UNC119, KRT38, SNX9, SYNJ1, CHPF, NCS1, CA3, NME1-NME2, PTPRB, S100B,
PTGS1, CXADR, P4HTM, PHB2, SLC4A5, FBP1, TNMD, MARCKSL1, ENO1, NMT1, CNMD, GCNT4, TNFRSF10A, GRB10, KIR2DL1, CABIN1, PNPLA2, RCVRN, PLEKHA2, MAEA, SLC2A9, S100A11, EHD4, ADRA1A, ADIPOR2,
ZXDC, MPZ, CDKN1B, PAK2, GLP1R, PGK1, IFNAR2, UGT1A5, TARP, HNRNPU, SNAPIN, PROM2, SCEL, NID1, RER1, HEY2, TYK2, RBM10, PVR, CYP1A1, DNM1L, STX5, ACTA2, SRP54, LILRB2,
ASRGL1, MELTF, SPPL3, CCL19, KCNJ14, PTK2B, SCUBE2, HIF1A, GNLY, PLP1, MON1A, DOK1, NME1, UGT1A9, MBL2, UPK1B, PRKG1, SPRR3, CASP7, HCRT, DSG2, IGFBP2, APBA1, C5AR2, KCP,
CCDC88A, DPP9, DOCK2, ATP6V0A2, MPL, SNX1, GCNT2, LBR, EEF2, TOP1, RASGRP3, PPP1R12A, SLC5A7, ATP6V1B1, RBMS2, PTPN13, GOPC, PLA2G2D, NPR3, PACSIN2, ERAP1, STX7, GPR68, RB1, AKT3,
SCN10A, NGB, FSCN3, SPTAN1, CD70, GNE, KIRREL1, HOMER1, WNT1, CAMK2B, ACP2, ZYX, SERPINA7, SEC61A1, RHOD, CACNA1C, ACSL6, SLC2A4, TGM3, RELN, BMP3, BPI, UGT1A7, NHERF4, SLC23A2,
RASGRF1, SPINT1, UGT1A10, ADAP1, UGT1A3, ITGAD, STAT5B, HP, SOX9, STK11, UGT1A8, SERPINA5, PTGFR, TEX101, ATR, CD320, GJB3, TMEM11, ASIC2, PPP1R9B, SLC6A20, CTNNA2, GLIS2, MAL2, NCF4,
COLEC12, CFHR1, ZNF77, UCP3, CDCP1, TCF12, NES, TLR6, PLIN2, TSKU, ABCC5, FSCN2, CAPNS1, SCAMP1, CHL1, KRT20, PIK3CD, SERPINA2, PON1, RPS6, AHSG, SEPTIN7, GCNT1, CLDN16, PTGDR,
IFNAR1, REL, DGKQ, PREP, DERL1, FFAR4, RAP2A, KLRC2, NCLN, FKBP2, CRB1, SLC5A3, UBE2K, GRB7, NEB, EPHA8, SLC10A6, UPK3A, SLC10A5, BTC, SERPING1, GLDN, ITPKB, TXK, CLC,
MIF4GD, EPB42, ATP6AP1, AMY2A, KLK1, ITCH, SLC22A9, MAP2K1, SLC32A1, PPP3R1, PNP, SLC9A7, HDLBP, SIL1, SCIN, SOD1, SLC9B2, CCL4, MASP1, PLLP, DLG3, CXCL16, HLA-DRB5, C3AR1, BCL10,
ATAD3A, DBN1, OSM, TLN1, RCE1, CYP1A2, GALC, ADAM8, REM2, CDK2, CRKL, SPARC, HADHB, MX1, SREBF2, CD28, PDCD1LG2, ACVR2B, SRF, ADAM15, DSG1, TPSG1, ARAF, RAB22A, SPTBN1,
KIR3DL2, EPO, ACAP2, NFATC1, LPP, ANLN, RGS20, KRT7, KRT18, PIKFYVE, MDM2, PAX2, CRISP1, KCNE4, GAPVD1, MYH6, SIK1, PDSS1, CCR1, LILRA6, UPK1A, TMBIM4, F9, EPHX2, PAX5,
ATP8A2, ANGPT1, GSTP1, SP8, NMB, AKAP5, LPCAT3, CD200R1, BRS3, LMAN2, VANGL1, DHX9, SYT3, PRDM1, MAOA, CYP7A1, CPLX1, B4GALNT1, C1QBP, CSNK2A1, NRXN1, CYB5R3, ADK, KIF5B, GNA12,
CDH6, MS4A1, CPB1, CKB, WNK3, PPA1, TNNT2, PDE4D, STON2, SLC19A2, RAB11FIP2, CNTN5, KCNK4, TCIRG1, ERC1, CIB1, CLCN6, SLC35B2, CDC50A, ARHGAP18, RIN1, CFHR2, POMGNT1, NUCB1, STARD13,
GNAI3, ATG16L1, HPD, CAPN10, ACYP2, NISCH, ABCC6, TIPARP, ACYP1, HIP1R, PHF12, KRT10, SH2B1, SHPK, NECTIN2, LAX1, MCOLN3, DNAJC14, MCOLN2, RUNX3, ARSA, TES, TMTC1, SPHK2, NMS,
PTPRA, HRNR, OLR1, PDLIM7, TNNI3, P2RY6, VCAN, MCTS1, FNDC1, HPGDS, MARK3, PCYT1A, POU2F3, RGS18, RGS9, TRAF2, MADD, SLC41A1, GLTP, UBQLN1, SLITRK1, LANCL2, SH2D3A, MMP13, MCRIP2,
IRAK3, ATP13A1, SLC43A2, CACNA1A, HLA-DRB4, ACTR3, SLC26A9, DAND5, MMP10, DGKZ, GOSR2, FZD7, STEAP3, SLC13A5, GRAP2, DOCK3, MDK, SLC4A8, LCE3A, RASAL1, LIFR, NBPF10, PTTG1IP, SLC4A10, ISYNA1,
EPHA1, DVL3, HIP1, TTPA, VANGL2, NIPA1, RASD2, STEAP2, EFNA1, GPR12, SAMHD1, DPYSL5, TEK, RAB3C, DPEP3, MAPK11, DGKB, HTT, ATP2C2, KCNK10, CCR6, GPR135, EPS15L1, CXCL2, H2BC7,
H2BC4, KCNC4, PLB1, MIXL1, SRRM2, KCNE3, CARD11, DPEP2, POPDC1, SRPRA, GATA3, EEF1A1, TSPAN7, SGSM3, MDGA1, PPARA, ZDHHC9, RTN4, KCNQ5, PDZK1IP1, SLC25A20, ESX1, SLC7A7, SFTPC, NTF4,
CA7, CYP3A4, CYP2C9, APBA3, PLA2G5, ITGAX, CYLD, PI4KB, VPS4B, GNG2, FCHO1, SMAGP, ASPSCR1, PMP2, ZXDA, ENPP7, SPRR4, TRAF1, COX18, TPBG, VDAC2, TNFSF11, GRIP1, NELFCD, MIPEP,
EPHB4, XDH, SLC17A6, CDX2, MFN1, EN1, CES1, GSS, F11R, FAT1, VAMP5, NEURL1, ADO, PRRC2A, CLMP, RNGTT, SNX18, SETD7, CHGB, MARCHF8, WNT11, HSPA2, PKD1L3, IGFBP5, ROR2,
SIGLEC10, TBX1, SLCO1A2, DSC2, BECN1, SEMA3A, CDC42SE1, MNX1, SLC12A6, H2BC26, H2BC18, H2BC5, H2BC9, LDHB, LGALS3BP, SHMT1, AZU1, ABCA2, HTR3B, TFAP2A, IGHV5-51, WWP2, RGS17, PNMT, NEUROD1,
XPO1, LGALS9, FRY, ARPP21, DOK3, ASAP3, BCKDHA, GPSM3, HK2, KMT2A, PLEKHG2, GAS1, H2BC1, ARL3, CALML3, SLC26A5, AVPR1B, KCTD12, MYH9, AMER1, SLC52A1, SEZ6L2, ABCB9, FCHO2, LAPTM4A,
FOXO1, SSTR4, HLA-DQB3, CSPG4, OSTM1, PKHD1, CDH17, COL1A2, KCNK3, AZGP1, NLN, LMNA, TMPO, MRS2, XK, ROS1, CTSZ, IL18, S100A4, ATM, SLC11A1, CATSPER4, CKAP4, ANXA11, PEA15,
CSF2RA, LGTN, CCND2, COL6A1, OGT, HGFAC, EIF4EBP1, GBA1, PCSK4, CRB2, TBX21, TFF3, POLDIP3, SLC30A4, RANGRF, SMURF2, KCNJ9, CERS4, CLCN2, TGFBI, CDH4, SYVN1, SYTL5, SREBF1, CRHR2,
GRIK4, LY6E, CGA, GRM2, HEXD, VNN2, FES, SLCO6A1, PSCA, PHYH, ARL4D, GRHL1, SH2B2, OPN4, PITPNA, STAT5A, SHOC2, SLC7A4, XBP1, HPN, SLC12A7, BST1, AJAP1, PCSK9, GRK5,
CCNY, CALCR, NBL1, CRNN, ADD2, ADAM19, VCP, CDK5, PDXP, MAOB, CYP27B1, VEZT, SAA1, ZPBP, PDGFRA, PTPN9, SLC39A8, CRLS1, ARAP1, FDFT1, CALB2, PAPSS1, PTN, ATRN, FLVCR2,
SLC17A3, APLNR, PERP, RAB4B, ATOX1, SORD, PRODH, SUCLG1, PPID, SLC13A4, UBE2H, AKAP17A, TIMD4, LDHC, SERPINH1, RAB2A, PRKCQ, B4GALNT2, CCN3, KLHL27, KCNAB2, MUC3A, IL11, SPRR1A, CLDN11,
NIT1, TRIAP1, ZMPSTE24, S100A13, FZD3, VIPR2, PLEC, SEMA7A, METTL13, RNASE2, TIMM8A, GNL1, ASPN, APBB2, ISM1, OAT, S100A6, MYOT, HEYL, CRTAM, ROCK2, FLG2, SOST, ZNF354B, TMPRSS11D,
DDR1, PTPRF, ACTA1, CAVIN3, IL17A, PRMT8, EXOC4, PPP1R16B, DSC3, LARGE1, GML, CATSPER3, UGP2, MTSS1, DGKD, VAV3, MGAT3, LRP8, HDAC4, STRN, PTK6, SLC6A8, RAE1, ADRA2C, VTA1,
CRYGS, VAMP7, SEMA6C, IHH, LYPLA1, SCARA5, HSPG2, IL1RAP, SPON1, SHC1, CNFN, PANX3, CXCL14, DNER, PAM16, CLEC4M, PACS2, ARF5, BCL6, FGFRL1, NAALADL1, KCNB1, PLAAT4, SLC47A2, BANF1,
KAZN, F7, XKR8, GAK, NPTXR, SP1, GLRA2, MFN2, TNFSF9, STYK1, CNTN3, LAMA4, MMP8, SCN1A, PRCP, TNNT1, CALCOCO2, DPT, LCE2B, LCE1F, DBI, AICDA, FGF4, SLC4A9, SH2B3,
CYSLTR1, GET1, IGKV1-17, PLCB3, TTYH2, ELOVL6, SPIB, CD3E, CTDNEP1, MYO10, SLA2, STS, CPT2, BCAP31, TENM1, SYT4, SDC3, RXFP2, GP5, RAB37, DCTN1, FUT3, FLNB, LUM, GGH,
CCKAR, PDCD6IP, CHMP6, XPNPEP3, PLA1A, IL31RA, NLGN2, ADGRL1, EMP1, SNHG12, GZMM, CYP2D7, AQP12A, NALCN, TAS1R3, KIF16B, PCTP, GDI2, TLR5, SPRR2A, CLPS, TNFSF4, ATP5PF, DIAPH3, AMFR,
ROM1, PLEKHB2, CORT, OR10A4, FER1L5, PYCR1, RIC3, TACR2, TNFRSF11B, PRKCD, FCER1A, CLEC7A, CLN3, CYTH3, DPM1, S1PR4, PRKD2, STAP2, TCHH, UGT1A6, OMG, MN1, H2AC20, ZNF135, KRT1,
H2AC18, H2AC19, GPM6A, MTO1, CNTN4, HTRA2, KIDINS220, SPRED1, PTGIS, LY86, LDHAL6B, CACNA2D1, FGF8, ANG, ABCC11, B4GALT1, RPTN, TGM5, LCE5A, GRHL3, FOSL1, SPRR2B, RGS22, LCE3D, LHFPL6,
KLK5, C6orf15, SERPINB4, CASP14, TMEM79, SERPINB2, CSTA, DMKN, ANXA9, KRT16, TNFAIP3, RNF114, KRTDAP, AHNAK2, KAAG1, AKAP7, CES1P1, TNIP1, S100A7, SPINK5, JUND, KRT14, NEURL2, IL23R, PARVB,
S100A3, KRT17, KLF4, TAAR6, KRT72, ZNF189, IL12RB2, VAX1, CER1, OBSCN, HOXB13, B3GALNT2, MTRR, COG6, MAPK9, TBX10, MCC, DCTN4, SELENON, CYP26B1, S100A1, STYXL2, FGF17, CERS1, BNC1,
GRIK3, SRL, DMPK, MYOZ1, DUSP29, CST6, FGF13, SIX5, POMK, SLC22A24, SLN, CST4, MTMR12, POPDC3, EMC7, EFEMP2, LRRC10, MBNL1, NT5C3A, SMPD4, PLA2G15, FHIT, ALX3, AKR1C2, PGM5,
SULF1, POPDC2, DSC1, ZIC2, CLDN6, CTSV, FOSB, MTHFD1, FTO, SLC2A11, MS4A2, TFDP3, IL21, MAP3K12, BBS1, TCAP, NDUFA9, IGLV3-10, MKX, GPR83, DNAJC16, TNFRSF21, FBXO32, RAB6B, KRT5,
USP8, MTMR14, BTG3, CHRNA7, KLK6, CHRNE, STBD1, STAC3, GPR88, PTP4A1, CYP2C8, GLMN, CSAD, MYOM2, TRIM32, ARPC3, CBLN4, ATF7IP, ARHGAP29, BAG2, SLC16A6, MMD2
